Organism: Homo sapiens
Source: GenCC gene-disease validity submissions

Genes (1):
- MYO9A (myosin IXA): strong (autosomal recessive, Genomics England PanelApp); limited (unknown, Labcorp Genetics (formerly Invitae)) PMID:19828736 PMID:26752647; limited (autosomal recessive, Laboratory for Molecular Medicine); moderate (autosomal recessive, PanelApp Australia) PMID:26752647 PMID:27259756; 1 more

Disease: myasthenic syndrome, congenital, 24, presynaptic
Identifier: MONDO:0032597
